Organism: Homo sapiens
Source: Harmonizome dataset DISEASES Text-mining Gene-Disease Association Evidence Scores
Set type: disease
Association: gene-disease associations from automated text-mining of biomedical literature
Measurement: association by text-mining

Genes (22):
GNAS, PTH, GNA15, GNA11, STX16, ADCY2, STK25, CHRNG, GPR35, PRKAR1A, PDE4D, GPC1, GRB10, EN1, CYCS, HDAC4, GHRH, MN1, ADO, MC4R, PTHLH, SPARC

Set: pseudopseudohypoparathyroidism
OMIM mapping confirmed by DO. [SN]. (Human Disease Ontology, DOID_4183)
